Cauliflower mosaic virus (STRAIN BARI 1): curated Gene Ontology annotations
Source: UniProt-GOA
Evidence codes: IPI physical interaction

protein binding (molecular function, GO:0005515)
- ORF VI (Transactivator/viroplasmin protein): enables, IPI with UniProtKB:Q9FR53 PMID:21343906
